# DNA double-strand break processing (GO:0000729)

Organism: Mus musculus
Source: miEAA, GO Annotations indirect mature

microRNAs (30):
- mmu-miR-10a-5p
- mmu-miR-10b-5p
- mmu-miR-1195
- mmu-miR-140-5p
- mmu-miR-149-5p
- mmu-miR-15a-5p
- mmu-miR-181a-5p
- mmu-miR-1928
- mmu-miR-1950
- mmu-miR-221-3p
- mmu-miR-222-3p
- mmu-miR-290a-5p
- mmu-miR-292a-5p
- mmu-miR-3060-3p
- mmu-miR-3082-3p
- mmu-miR-3089-5p
- mmu-miR-3093-5p
- mmu-miR-329-3p
- mmu-miR-339-5p
- mmu-miR-362-3p
- mmu-miR-376c-3p
- mmu-miR-466i-3p
- mmu-miR-500-3p
- mmu-miR-501-3p
- mmu-miR-5135
- mmu-miR-546
- mmu-miR-665-3p
- mmu-miR-706
- mmu-miR-741-3p
- mmu-miR-804
